Gene set: enhancer sequence-specific DNA binding (GO:0001158)
Species: Caenorhabditis elegans
Database: WormEnrichr library Coexpression Predicted GO Molecular Function 2018
Set type: genes predicted for the term from their co-expression with genes already linked to it

Genes (145):
- cdk-14 (Protein kinase domain-containing protein)
- ttx-1 (Homeobox protein ttx-1)
- rrc-1 (GTPase-activating protein rrc-1)
- let-60 (Ras protein let-60)
- kin-2 (cAMP-dependent protein kinase regulatory subunit)
- nhr-3 (Nuclear hormone receptor family member nhr-3)
- hda-4 (Histone deacetylase 4)
- rho-1 (Ras-like GTP-binding protein rhoA)
- plc-1 (1-phosphatidylinositol 4,5-bisphosphate phosphodiesterase epsilon-1;Phosphoinositide phospholipase C)
- kgb-1 (GLH-binding kinase 1)
- syd-2 (Liprin-alpha)
- kpc-1 (Furin-like protease kpc-1)
- sym-2 (RNA-binding protein sym-2;RRM domain-containing protein)
- lin-14 (Protein lin-14)
- camt-1 (Calmodulin-binding transcription activator homolog 1)
- dlk-1 (Mitogen-activated protein kinase kinase kinase dlk-1)
- let-756 (Protein let-756)
- tag-343 (RNA polymerase II-associated factor 1 homolog)
- gar-3 (Muscarinic acetylcholine receptor gar-3)
- kin-29 (Serine/threonine-protein kinase kin-29)
- unc-43 (Calcium/calmodulin-dependent protein kinase II association-domain domain-containing protein;Calcium/calmodulin-dependent protein kinase type II)
- dhs-29 (NADP-retinol dehydrogenase)
- lin-17 (Frizzled-4)
- dsh-1 (DiSHevelled related)
- mig-15 (Serine/threonine-protein kinase mig-15)
- sma-9 (Transcription factor sma-9)
- atgp-1 (Aamy domain-containing protein;alpha-glucosidase)
- hif-1 (Hypoxia-inducible factor 1;PAS domain-containing protein)
- eps-8 (SAM domain-containing protein;SH3 domain-containing protein)
- jmjd-3.1 (JmjC domain-containing protein;Lysine-specific demethylase jmjd-3.1)
- sek-1 (Dual specificity mitogen-activated protein kinase kinase sek-1)
- inx-1 (Innexin)
- lit-1 (Serine/threonine kinase NLK)
- elt-6 (Transcription factor elt-6)
- nhr-25 (Nuclear hormone receptor family member nhr-25)
- dep-1 (Receptor-type tyrosine-protein phosphatase dep-1)
- daf-19 (RFX-like transcription factor daf-19)
- nab-1 (Neurabin-1)
- gid-2 (RING-Gid-type domain-containing protein)
- pros-1 (Homeobox protein prospero homolog 1)
- magi-1 (Guanylate kinase;Membrane-associated guanylate kinase, WW and PDZ domain-containing protein 2;PDZ domain-containing protein)
- sma-6 (Serine/threonine-protein kinase receptor sma-6)
- hbl-1 (C2H2-type domain-containing protein;Hunchback-like protein)
- tag-196 (Cathepsin F)
- cst-1 (Serine/threonine-protein kinase cst-1 37kDa subunit)
- tpa-1 (Protein kinase C-like 1)
- pitp-1 (DDHD domain-containing protein)
- zfh-2 (Zinc Finger and Homeobox;Zinc finger homeobox protein 4;Zinc finger protein)
- egl-19 (Voltage-dependent L-type calcium channel subunit alpha)
- sem-4 (Spalt-like protein sem-4)
- tax-6 (Serine/threonine-protein phosphatase 2B catalytic subunit)
- unc-73 (CRAL-TRIO domain-containing protein;DH domain-containing protein;Rho guanine nucleotide exchange factor 26;Triple functional domain protein)
- rgl-1 (Ral guanine nucleotide dissociation stimulator-like 1)
- puf-9 (PUM-HD domain-containing protein)
- pha-4 (Defective pharyngeal development protein 4)
- tmc-2 (TMC domain-containing protein;Transmembrane channel-like protein 2)
- cwn-2 (Protein Wnt-2)
- Y67D8C.9 (Aminopeptidase)
- nhx-4 (Sodium/hydrogen exchanger)
- pat-9 (C2H2-type domain-containing protein;Zinc finger protein pat-9)
- fbxl-1 (F-box/LRR-repeat protein fbxl-1)
- atf-2 (Transcription factor atf-2)
- inx-12 (Innexin-12)
- aex-3 (MAP kinase-activating death domain protein)
- madd-2 (E3 ubiquitin-protein ligase TRIM9)
- elt-3 (Transcription factor elt-3)
- ttyh-1 (Protein tweety homolog 1)
- unc-36 (Voltage-dependent calcium channel unc-36)
- marc-4 (RING-CH-type domain-containing protein)
- ldb-1 (LIM domain-binding protein 1;LIM interaction domain-containing protein)
- F14B4.1 (EGF-like domain-containing protein)
- mak-2 (MAP kinase-activated protein kinase mak-2)
- egl-30 (Guanine nucleotide-binding protein subunit alpha)
- kin-20 (Casein kinase I isoform delta)
- alg-1 (Protein argonaute-1)
- rpm-1 (E3 ubiquitin-protein ligase rpm-1)
- snf-1 (Sodium: Neurotransmitter symporter Family)
- mab-5 (Homeobox protein mab-5)
- soc-2 (Leucine-rich repeat protein soc-2)
- nsy-4 (Clc-like protein)
- unc-103 (Cyclic nucleotide-binding domain-containing protein;Potassium voltage-gated channel unc-103)
- syd-1 (Rho GTPase-activating protein syd-1)
- ptp-3 (Tyrosine-protein phosphatase Lar-like;protein-tyrosine-phosphatase)
- exc-7 (RRM domain-containing protein)
- syg-2 (Nephrin;Synaptogenesis protein syg-2)
- C17H11.6 (RBR-type E3 ubiquitin transferase)
- nsy-1 (Mitogen-activated protein kinase kinase kinase nsy-1;mitogen-activated protein kinase kinase kinase)
- inx-10 (Innexin;Innexin-10)
- slo-1 (BK channel;Calcium-activated potassium channel slo-1)
- unc-5 (Netrin receptor unc-5)
- unc-96 (CRE-UNC-96 protein)
- dnbp-1 (SH3 domain-containing GRB2-like protein;SH3 domain-containing protein)
- klc-2 (Kinesin light chain)
- tsp-14 (Tetraspanin-14)
- ZC190.4 (SAM domain-containing protein)
- cnb-1 (EF-hand domain-containing protein;Protein phosphatase 2B regulatory subunit cnb-1)
- aakb-1 (5'-AMP-activated protein kinase subunit beta-1)
- egl-44 (TEA domain-containing protein;Transcription enhancer factor-like protein egl-44)
- chw-1 (CHp/Wrch Rho-like protein homolog)
- stn-1 (Syntrophin-1)
- nhr-43 (Nuclear hormone receptor family member nhr-43)
- pptr-1 (Serine/threonine-protein phosphatase 2A regulatory subunit pptr-1)
- osg-1 (Rho guanine nucleotide exchange factor osg-1)
- mig-10 (Abnormal cell migration protein 10)
- pef-1 (Serine/threonine-protein phosphatase with EF-hands pef-1)
- H10E21.5 (RING-type domain-containing protein)
- F43B10.1 (EF-hand domain-containing protein)
- blmp-1 (B lymphocyte-induced maturation protein 1 homolog)
- pat-4 (Integrin-linked protein kinase homolog pat-4)
- F47G4.4 (WD_REPEATS_REGION domain-containing protein)
- inx-13 (Innexin)
- ptrn-1 (Patronin (microtubule-binding protein) homolog)
- fos-1 (Transcription factor fos-1)
- pmk-3 (Mitogen-activated protein kinase pmk-3;mitogen-activated protein kinase)
- unc-97 (LIM domain-containing protein unc-97)
- let-526 (ARID domain-containing protein)
- ceh-48 (One cut domain family member)
- his-71 (Histone H3.3 type 1)
- cest-17 (Carboxylic ester hydrolase)
- syd-9 (Zinc finger protein syd-9)
- sup-12 (RRM domain-containing protein)
- zfp-1 (Zinc finger protein zfp-1)
- cfi-1 (AT-rich interactive domain-containing protein cfi-1)
- aqp-2 (Aquaporin-9)
- cpna-5 (Copine family protein 5)
- pan-1 (P-granule-associated novel protein 1)
- unc-115 (Actin-binding lim zn-finger protein limatin involved in axon guidance)
- inx-5 (Innexin-5)
- B0198.3 (Protein kinase domain-containing protein)
- unc-82 (Protein kinase domain-containing protein)
- daf-16 (Forkhead box protein O)
- efn-2 (Ephrin RBD domain-containing protein)
- egl-15 (Myoblast growth factor receptor egl-15;receptor protein-tyrosine kinase)
- mrp-1 (ABC-type glutathione-S-conjugate transporter)
- unc-68 (Ryanodine receptor)
- asd-2 (K Homology domain-containing protein;RNA-binding protein asd-2)
- unc-53 (Adapter protein unc-53;Calponin-homology (CH) domain-containing protein)
- myrf-2 (Myelin regulatory factor homolog 2, N-terminal)
- lin-1 (ETS domain-containing protein)
- klp-3 (Kinesin-like protein;Kinesin-like protein klp-3)
- dlg-1 (Disks large homolog 1)
- lgl-1 (Lethal giant larvae homologue 2 domain-containing protein)
- grdn-1 (Girdin homolog)
- atf-6 (Transcription factor atf-6 homolog)
- mlk-1 (Mitogen-activated protein kinase kinase kinase mlk-1)
